Gene set: SC-197 (MAX)
Species: Homo sapiens
Database: Harmonizome dataset NURSA Protein Complexes
Set type: protein complex
Association: protein-protein complex associations by identification of protein in complex recovered using IP-MS
Measurement: protein complex by immuno-precipitation followed by mass spectrometry

Genes (376):
ACTB, ACTC1, ACTG1, ACTG2, ACTL6A, AHNAK, AHSA1, AKAP8L, ALYREF, ANKRD62, ANLN, API5, ARHGAP1, ARHGEF2, ATR, ATXN10, BAG6, C4B, CABIN1, CAND1, CAPG, CAPZA1, CAPZB, CBL, CCAR2,
CCT2, CCT3, CCT4, CCT5, CCT6A, CCT7, CCT8, CDC5L, CHD4, CHD5, CHTF18, CKAP5, CLASP2, CLU, CNOT1, CNOT10, CNOT11, CNOT12, CNOT2, CNOT3, CNOT6L, CNOT7, CNOT9, COPA, COPB1,
COPG1, COPS5, COPZ1, CSE1L, CSNK2A1, CSNK2A2, CSTF3, CTNND1, DBIL5P, DCD, DCTPP1, DDX17, DDX19A, DDX39A, DDX3Y, DDX46, DDX5, DDX50, DES, DHX15, DHX9, DIAPH1, DIAPH3, DIDO1, DKC1,
DMAP1, DNAH14, DNM1L, DNM2, DRG1, DSP, EEF1A1, EEF1A2, EEF2, EHD4, EIF1AX, EIF3J, EIF4A1, EIF4A2, EIF4A3, EIF4G1, EIF5A, EIF5B, ELAC2, ENO3, EP400, EPM2A, EPRS1, ERCC6L, EXOSC9,
FASN, FEN1, FIP1L1, FLYWCH2, FOXK1, FTH1, FUBP1, GAPVD1, GATAD2A, GATAD2B, GBP4, GCN1, GTF2I, GTF2IRD2B, GTF3C5, H1-1, H1-3, H2AC18, H2AC8, H2BC10, H4C16, HADHA, HCFC1, HDAC1, HDAC2,
HDLBP, HEATR5A, HELLS, HERC1, HIRA, HLTF, HNRNPA1, HNRNPA2B1, HNRNPC, HNRNPF, HNRNPH1, HNRNPH2, HNRNPK, HNRNPM, HNRNPR, HNRNPU, HOMEZ, HSP90AA1, HSP90AB1, HSP90B1, HSPA1B, HSPA2, HSPA5, HSPA6, HSPA8,
HSPA9, HSPB1, HSPD1, IDH2, IGFBP3, ILF2, ILF3, INTS1, IPO5, IQGAP1, KDM1A, KHDRBS1, KIF11, KIF1A, KIF23, KIF2C, KIF5C, KIF9, KIFC1, KPNA1, KPNA3, KPNB1, L3MBTL2, LDHA, LIMCH1,
LLGL1, LMNA, LONP1, MAD1L1, MAGED2, MAP2, MAP2K2, MATR3, MAX, MBD3, MDC1, MGA, MKI67, MLH1, MNT, MOB1A, MRPS35, MSH2, MSH6, MTA1, MTA2, MTA3, MTCL1, MYH11, NAT10,
NDRG1, NELFB, NIBAN2, NOL11, NOLC1, NPM1, NUCLEOLIN, NUMA1, NUP155, NUSAP1, NXF1, OXSR1, PAIP1, PARP1, PCBP1, PCBP2, PCBP3, PCGF6, PDS5A, PDXDC1, PFKM, PFKP, PHF21A, PHGDH, PLOD3,
POLR1E, POLR1G, POLR3A, POLR3B, PRDX1, PRDX3, PRKDC, PRPF19, PSMC2, PSMC6, PSMD6, PTBP1, PUF60, PUM1, RACGAP1, RAD50, RAN, RANBP1, RANBP2, RANGAP1, RAVER1, RBBP4, RBBP7, RBM25, RBM39,
RCC1, RCOR1, RFC1, RFC2, RFC3, RFC4, RFX3, RGPD2, RGPD3, RGPD4, RGPD8, RIF1, RING1, RNF2, RNF214, RPA1, RPA2, RPL10, RPL10A, RPL11, RPL12, RPL14, RPL17P39, RPL18, RPL18P4,
RPL19, RPL23A, RPL27, RPL28, RPL3, RPL35, RPL35A, RPL4, RPL7, RPL7A, RPLP0, RPLP1, RPLP2, RPS13, RPS16, RPS18, RPS19, RPS2, RPS23, RPS25, RPS3, RPS3A, RPS4Y1, RPS6, RPS8,
RPS9, RRN3, RUVBL1, RUVBL2, RXRB, S100P, SCAF4, SCAF8, SEC16A, SEPTIN2, SEPTIN9, SF3B1, SF3B3, SHOC2, SLTM, SMARCA4, SMARCAD1, SMC1A, SMC2, SMC3, SMC4, SNRNP200, SNRPD3, SOX13, SPR,
SRP68, STAT5B, SUMO1, SUMO2, SUMO4, SYNCRIP, SYNE2, TAF6, TARDBP, TASOR, TCOF1, TENT2, TLN1, TNPO2, TOP2A, TOP2B, TRIM28, TRIP13, TTN, TUBA1B, TUBA1C, TUBA3E, TUBB, TUBB2A, TUBB4B,
TUBB6, TUBB7P, U2AF1, U2AF2, UBA52, UBE2I, UBE2Z, UBN2, UPF2, USO1, VIM, WAPL, WDR36, WDR5, WIZ, WNK1, WRNIP1, XPO1, XPO4, XRCC5, XRCC6, YWHAB, ZBTB1, ZBTB7B, ZNF451,
ZNF840P
